# PMC2671802__F1

Organism: Homo sapiens
Source: Harmonizome dataset PFOCR Pathway Figure Associations 2024
Set type: pathway
Association: protein-pathway associations extracted from figures in published literature
Measurement: association by literature curation

ALPS and CEDS illustrate signaling pathways for lymphocyte apoptosis and activation (Pathway Figure Optical Character Recognition, )

Genes (8):
BCL10, BID, CD28, FADD, FAS, MALT1, NRAS, PDK1

Study: PMC2671802
Link: https://pfocr.wikipathways.org/figures/PMC2671802__F1.html
